Gene set: GOBP_GLYCOSIDE_TRANSPORT
Species: Mus musculus
Database: MSigDB 2026.2.Mm, GO biological process
Description: glycoside transport
Exact source: GO:1901656

Members (6):
Abcc2, Abcc3, Ralbp1, Slc50a1, Slc5a1, Slc5a2
